# dysostosis

Organism: Homo sapiens
Source: Harmonizome dataset DISEASES Curated Gene-Disease Association Evidence Scores
Set type: disease
Association: gene-disease associations by integrating evidence from manual literature curation
Measurement: association by literature curation

A bone development disease that results_in defective ossification of located_in bone. (Human Disease Ontology, DOID_1934)

Genes (24):
- ALX4 (ALX homeobox 4)
- ASXL1 (ASXL transcriptional regulator 1)
- CD96 (CD96 molecule)
- CYP26B1 (cytochrome P450 family 26 subfamily B member 1)
- DLL3 (delta like canonical Notch ligand 3)
- ERF (ETS2 repressor factor)
- FGFR1 (fibroblast growth factor receptor 1)
- FGFR2 (fibroblast growth factor receptor 2)
- FGFR3 (fibroblast growth factor receptor 3)
- FREM1 (FRAS1 related extracellular matrix 1)
- GLI3 (GLI family zinc finger 3)
- HES7 (hes family bHLH transcription factor 7)
- IL11RA (interleukin 11 receptor subunit alpha)
- LFNG (LFNG O-fucosylpeptide 3-beta-N-acetylglucosaminyltransferase)
- MEGF8 (multiple EGF like domains 8)
- MESP2 (mesoderm posterior bHLH transcription factor 2)
- MSX2 (msh homeobox 2)
- POR (cytochrome p450 oxidoreductase)
- RAB23 (RAB23, member RAS oncogene family)
- RECQL4 (RecQ like helicase 4)
- SKI (SKI proto-oncogene)
- TCF12 (transcription factor 12)
- TGFBR1 (transforming growth factor beta receptor 1)
- TWIST1 (twist family bHLH transcription factor 1)
